LINC02421
Homo sapiens, Enrichr library lncHUB lncRNA Co-Expression

Set type: genes whose expression correlates most with the named gene across public RNA-seq samples
Resource: https://amp.pharm.mssm.edu/lnchub/

Genes (100):
AGO3, AHRR, ANKRD61, ARL5B, AVL9, BOLL, C1GALT1, CAND1, CD160, CD200R1L, CLOCK, CPSF6, CTDSP2, DGKH, DIP2C-AS1, DNAH14, DSPP, DYRK2, ETDC, FAM221A, FRYL, FSIP2, GCNT7, GDAP2, GJA9,
GLIPR1L1, GLRA1, HELB, HOXC12, HYCC2, INO80D, INTS6, KCTD12, KDM7A, KMT2B, LCOR, LCORL, LEMD3, MAP3K2, MBD6, MED14, MEX3D, MYSM1, NFAT5, NKD2, OCLM, OR10D3, OR52E5, OR8D2, OR8G1,
OTUD3, PAPOLA, PBOV1, PHACTR2, PHC3, PLEKHA3, PLEKHA8, POU5F2, PURB, PUS7L, RAP1B, RC3H1, RGPD5, RGPD6, ROCK2, SAXO6, SCAF8, SFT2D2, SHPRH, SLC30A7, SLC60A2, SPATA12, SPDYE1, SPDYE5, SPRY3,
TAF4, TAS2R13, TAS2R19, TAS2R30, TAS2R39, TAS2R4, TAS2R50, TBK1, TMEM31, TULP4, TXNDC8, TYW5, UBN2, USP45, USP9X, VPS13A, XPO4, ZFC3H1, ZNF292, ZNF41, ZNF451, ZNF460, ZNF518A, ZNF678, ZNF81
